N-acetylgalactosamine-6-sulfatase activity
Rattus norvegicus, Gene Ontology annotations

Catalysis of the hydrolysis of the 6-sulfate groups of the N-acetyl-D-galactosamine 6-sulfate units of chondroitin sulfate and of the D-galactose 6-sulfate units of keratan sulfate.

Identifier: GO:0043890
Synonyms: acetylgalactosamine 6-sulfatase activity; galactose-6-sulfate sulfatase activity; N-acetyl-D-galactosamine-6-sulfate 6-sulfohydrolase activity; N-acetylgalactosamine 6-sulfatase activity; N-acetylgalactosamine-6-sulfate sulfatase activity
Parent terms: is a sulfuric ester hydrolase activity
Aspect: molecular function
Evidence codes: IEA electronic annotation; ISO sequence orthology

Genes annotated directly (2):
- Arsb (arylsulfatase B): enables, ISO
- Galns (galactosamine (N-acetyl)-6-sulfatase): enables, IEA; ISO
